# potassium channel activity (GO:0005267)

Organism: Caenorhabditis elegans
Source: WormEnrichr library GO Molecular Function GeneRIF
Set type: genes linked to the term through PubMed papers that mention both

Genes (15):
- abts-1 (Anion exchange protein)
- egl-19 (Voltage-dependent L-type calcium channel subunit alpha)
- gon-2 (LSDAT_euk domain-containing protein;Transient receptor potential channel)
- gtl-1 (TRPM SLOG domain-containing protein)
- gtl-2 (LSDAT_euk domain-containing protein)
- kcc-2 (K+/Cl-Cotransporter)
- kin-1 (cAMP-dependent protein kinase catalytic subunit)
- mps-1 (MiRP K channel accessory Subunit)
- slo-1 (BK channel;Calcium-activated potassium channel slo-1)
- slo-2 (RCK N-terminal domain-containing protein)
- sup-9 (Two pore potassium channel protein sup-9)
- twk-7 (TWiK family of potassium channels protein 7)
- unc-1 (Band 7 domain-containing protein;Protein unc-1)
- unc-36 (Voltage-dependent calcium channel unc-36)
- unc-63 (Acetylcholine receptor subunit alpha-type unc-63)
